Phenotype: resistance to chemicals: decreased (tanespimycin)
Species: Saccharomyces cerevisiae S288C
Database: Saccharomyces Genome Database phenotype annotations
Parent terms: is a resistance to chemicals: decreased

Genes whose perturbation gives this phenotype (1):
- YDJ1 (type I HSP40 co-chaperone YDJ1): null, classical genetics PMID:22851130
